# Therapy-related acute myeloid leukemia and myelodysplastic syndrome

Organism: Homo sapiens
Source: DisGeNET, all sources
Class: Neoplastic Process

Score below 0.1, mostly text-mined (11):
RUNX1, RUNX1T1, CRYZ, CYP3A4, CYP3A5, NQO1, HOXA5, HOXA9, KMT2A, PDGFRA, TP53

UMLS: C1292776
